Set: epithelial cell-cell adhesion (GO:0090136)
Species: Drosophila melanogaster
Database: FlyEnrichr library GO Biological Process GeneRIF Predicted zscore
Set type: genes predicted for the term from their co-expression with genes already linked to it

Genes (43):
kug chico Acn Tak1 Rme-8 dlp msl-2 MED24 Ire1 zfh2 wnd Ada2a unc-5 Gprk2 Tollo Hem Kdm2 DIP2 Brf Ten-m gig Taf1 enok LanB1 PlexA
Slik Cyfip Src42A disp mTor Nrx-IV pod1 Pcf11 egg Uggt hay mib1 Stat92E Chc PlexB ATP8B l(2)gl mys
